Organism: Caenorhabditis elegans
Source: Gene Ontology annotations
Aspect: cellular component
Evidence codes: IBA biological aspect of ancestor; IDA direct assay; IEA electronic annotation

Genes annotated directly (10):
- air-2 (Aurora/IPL1-related protein kinase 2): located in, IDA PMID:12707312
- bir-1 (Chromosomal passenger complex protein bir-1): located in, IDA PMID:12707312
- csc-1 (Chromosome segregation and cytokinesis defective protein 1): located in, IDA PMID:12707312
- dhc-1 (Dynein heavy chain, cytoplasmic): located in, IEA
- gtap-2 (Gamma-Tubulin Associating Protein): located in, IEA
- maph-1.1 (Microtubule-associated protein homolog maph-1.1): located in, IDA PMID:27506200
- R02E12.4 (Tektin): is active in, IBA | located in, IEA
- spas-1 (Spastin homolog): colocalizes with, IDA PMID:17531954
- spd-1 (Protein regulator of cytokinesis 1): located in, IEA
- zyg-8 (Serine/threonine-protein kinase zyg-8): located in, IDA PMID:11702948

Genes annotated directly: is active in, IBA (15):
- arl-3 (ADP-ribosylation factor-like protein 3)
- C18B2.5 (G domain-containing protein)
- ccpp-1 (Cytosolic carboxypeptidase 1)
- ccpp-6 (Cytosolic carboxypeptidase 6)
- evl-20 (ADP-ribosylation factor-like protein 2)
- kin-4 (non-specific serine/threonine protein kinase)
- klp-17 (Kinesin motor domain-containing protein)
- klp-3 (Kinesin-like protein;Kinesin-like protein klp-3)
- lis-1 (Lissencephaly-1 homolog)
- T05H4.3 (U2A'/phosphoprotein 32 family A C-terminal domain-containing protein)
- tbca-1 (Tubulin-specific chaperone A)
- unc-59 (Septin)
- unc-61 (Septin;Septin-type G domain-containing protein)
- wdr-5.2 (WD repeat-containing protein wdr-5.2)
- wdr-5.3 (WD repeat-containing protein wdr-5.3)

Complexes and other annotated entities (1):
- Chromosomal passenger complex: located in, IDA PMID:12707312

Further genes annotated to more specific terms (283):
dyf-13, nphp-1, rack-1, B0563.7, H05L14.3, rpn-2, ebp-1, dyci-1, mec-17, T08G11.3, cdk-1, arp-11, egal-1, sas-7, sbds-1, klc-2, mks-5, dnc-4, dnc-3, pie-1, dylt-2, maph-9, zyg-12, cls-1, mksr-2,
plk-3, noca-1, F01G10.5, wdr-62, sas-1, sas-6, rha-1, R07E4.1, ift-81, tba-2, tbb-1, osm-5, cfap-20, pptr-2, rmd-3, zyg-1, gtap-1, che-10, noca-2, hcp-1, ptr-25, bbs-8, kbp-1, gip-1, klp-20,
knl-3, drp-1, klp-4, ulp-4, oma-1, W07G1.1, rmd-6, csnk-1, R08D7.5, oma-2, eat-3, rsa-2, kca-1, dyf-3, jtr-1, tnc-2, pig-1, mec-7, sup-35, car-1, ifta-1, bbs-9, bbs-1, che-12, dyn-1,
lron-7, apr-1, cyk-4, T24A6.1, gpr-2, che-13, paa-1, osm-12, cyk-3, tbb-4, gasr-8, cls-2, tba-6, tppp-1, pcaf-1, cls-3, C54G6.2, kin-19, gpr-1, F59G1.4, ceph-41, mtcl-1, tba-8, chc-1, bir-2,
dnc-6, cal-4, rmd-2, mbk-2, tba-4, szy-20, tba-9, cyb-2.2, elp-1, dyf-1, ubxn-2, top-2, klp-13, rod-1, cmd-1, klp-15, dhc-3, wdr-60, toe-2, mop-25.2, hyls-1, sep-1, klp-18, smo-1, rmd-1,
mms-19, che-11, czw-1, dyf-19, air-1, F47G4.5, cye-1, klc-1, osm-3, arp-1, ptrn-1, cyd-1, cya-2, klp-11, dlc-6, dyrb-1, dnc-5, nphp-4, bbs-5, nmy-2, sas-4, Y73B6BL.289, ndc-80, dylt-3, hasp-1,
ebp-3, pph-6, mapk-15, dlc-2, cdc-42, klp-6, mis-12, zyg-9, F08F1.9, bbs-2, aspm-1, ajm-1, rfs-1, F33H2.6, rpi-1, grdn-1, maph-1.2, spd-2, dnc-2, pals-37, zfyv-19, cdc-14, lem-3, pat-10, T04H1.5,
him-10, klp-7, rga-3, rab-11.1, pinn-4, dlc-1, kap-1, cya-1, cal-3, plk-1, dli-1, C06C3.3, T07F10.5, F26F2.7, pph-5, dyf-6, tbb-6, C25H3.14, rsa-1, zwl-1, dyf-11, blos-2, dylt-1, ttll-5, pph-4.1,
cyb-2.1, C16C8.18, ben-1, ska-1, ZK430.5, nud-2, tac-1, C25H3.3, T12C9.7, osm-6, ooc-5, plk-2, ric-8, lin-5, flcn-1, kbp-3, mei-1, pam-1, tba-5, spot-1, tba-7, tbb-2, T19C3.4, dlc-3, ska-3,
klp-19, Y19D2B.1, rilp-1, mei-2, tpxl-1, tbg-1, dnc-1, F47G4.4, atat-2, dlc-4, ify-1, che-3, tbc-19, F09G8.5, ebp-2, mex-5, tba-1, rec-8, let-92, ttll-4, rpi-2, bmk-1, top-1, kbp-2, ani-1,
saps-1, zen-4, spd-5, mec-12, F54A3.2, ttll-11, ttll-9, H03A11.2, osm-1, dlc-5, cyb-1, maph-1.3, xbx-1, cal-1, jbts-14, F42C5.9, sys-1, cal-2, efhc-1, efa-6, cap-2, bicd-1, spdl-1, ift-20, bbs-4,
unc-104, daf-10, T09B4.4, unc-116, sas-5, cap-1, kbp-4, klp-12

GO term: microtubule cytoskeleton
The part of the cytoskeleton (the internal framework of a cell) composed of microtubules and associated proteins.
Identifier: GO:0015630
Parent terms: is a cytoskeleton
Child terms with annotated genes: microtubule organizing center (167); spindle (106); microtubule (103); microtubule associated complex (62)
